Network forming collagens (COL)
Homo sapiens, HGNC gene groups

References: PMID:21421911.

Identifier: HGNC group 2249
Parent terms: subgroup of Collagens (COL)

Members (9):
COL10A1, COL4A1, COL4A2, COL4A3, COL4A4, COL4A5, COL4A6, COL8A1, COL8A2
